# epidermolytic hyperkeratosis(DOID:4603)

Organism: Caenorhabditis elegans
Source: WormEnrichr library Human Diseases from WormBase 2018
Set type: genes linked to a human disease

Genes (10):
ifa-1, ifa-3, ifa-4, ifb-1, ifb-2, ifc-1, ifc-2, ifd-1, ifd-2, mua-6
